Gene list: PMC4278335 F4
Species: Homo sapiens
Database: Enrichr library PFOCR Pathways 2023
Study: PMC4278335
Set type: genes read from a pathway figure of a published paper
Resource: https://pfocr.wikipathways.org/

Genes (28):
- ARF6 (ARF GTPase 6)
- CALM3 (calmodulin 3)
- CBL (Cbl proto-oncogene)
- CDC42 (cell division cycle 42)
- CHMP7 (charged multivesicular body protein 7)
- CLTC (clathrin heavy chain)
- EGF (epidermal growth factor)
- EGFR (epidermal growth factor receptor)
- EHD2 (EH domain containing 2)
- EHD3 (EH domain containing 3)
- EPS15 (epidermal growth factor receptor pathway substrate 15)
- ERBB4 (erb-b2 receptor tyrosine kinase 4)
- ITCH (itchy E3 ubiquitin protein ligase)
- LDLR (low density lipoprotein receptor)
- MDM2 (MDM2 proto-oncogene)
- MTOR (mechanistic target of rapamycin kinase)
- NEDD4 (NEDD4 E3 ubiquitin protein ligase)
- NEDD4L (NEDD4 like E3 ubiquitin protein ligase)
- PIK3R1 (phosphoinositide-3-kinase regulatory subunit 1)
- PIK3R3 (phosphoinositide-3-kinase regulatory subunit 3)
- PTEN (phosphatase and tensin homolog)
- RNF41 (ring finger protein 41)
- SMURF1 (SMAD specific E3 ubiquitin protein ligase 1)
- STAM (signal transducing adaptor molecule)
- VPS25 (vacuolar protein sorting 25 homolog)
- VPS28 (VPS28 subunit of ESCRT-I)
- VPS36 (vacuolar protein sorting 36 homolog)
- VPS45 (vacuolar protein sorting 45 homolog)
